Organism: Caenorhabditis elegans
Source: Alliance of Genome Resources disease annotations
Evidence codes: IEA electronic annotation

Associated genes (5):
- nac-3 (Sodium-dependent high-affinity dicarboxylate transporter 3): implicated via orthology, IEA based on Indy (Dme)
- nac-1 (Sodium-dependent low-affinity dicarboxylate transporter 1): implicated via orthology, IEA based on Indy (Dme)
- B0285.6 (putative transporter B0285.6): implicated via orthology, IEA based on Indy (Dme)
- nac-2 (Sodium-dependent high-affinity dicarboxylate transporter 2): implicated via orthology, IEA based on Indy (Dme)
- C15H9.4 (Transmembrane and coiled-coil domains protein 2): implicated via orthology, IEA based on Dmtn (Dme)

Disease: alcohol-related neurodevelopmental disorder
A fetal alcohol spectrum disorder that results in central nervous system dysfunction and behavioral and/or cognitive deficits due to prenatal alcohol exposure.
Identifier: DOID:0050667
Synonyms: ARND; static encephalopathy
Parent terms: is a fetal alcohol spectrum disorder
